# 16597596-TableS1-1

Organism: Homo sapiens
Source: Harmonizome dataset GeneSigDB Published Gene Signatures
Set type: PubMedID
Association: gene-PubMedID associations by PubMedID of publication reporting gene signature
Measurement: association by data aggregation

Genes (44):
- ABCC2 (ATP binding cassette subfamily C member 2)
- ACSM3 (acyl-CoA synthetase medium chain family member 3)
- AKAP9 (A-kinase anchoring protein 9)
- ANKMY2 (ankyrin repeat and MYND domain containing 2)
- BCLAF1 (BCL2 associated transcription factor 1)
- BST2 (bone marrow stromal cell antigen 2)
- CAPZB (capping actin protein of muscle Z-line subunit beta)
- CASP3 (caspase 3)
- CD74 (CD74 molecule)
- COL4A5 (collagen type IV alpha 5 chain)
- DST (dystonin)
- FOXC1 (forkhead box C1)
- FTO (FTO alpha-ketoglutarate dependent dioxygenase)
- GNPDA1 (glucosamine-6-phosphate deaminase 1)
- GPC4 (glypican 4)
- GPX1P1 (glutathione peroxidase pseudogene 1)
- GSE1 (Gse1 coiled-coil protein)
- HLA-DMA (major histocompatibility complex, class II, DM alpha)
- HLA-DMB (major histocompatibility complex, class II, DM beta)
- HLA-DPA1 (major histocompatibility complex, class II, DP alpha 1)
- HLA-DPB1 (major histocompatibility complex, class II, DP beta 1)
- HLA-DQB1 (major histocompatibility complex, class II, DQ beta 1)
- HLA-DRA (major histocompatibility complex, class II, DR alpha)
- HLA-DRB3 (major histocompatibility complex, class II, DR beta 3)
- IL12A (interleukin 12A)
- IRX5 (iroquois homeobox 5)
- KDM5B (lysine demethylase 5B)
- LTBP1 (latent transforming growth factor beta binding protein 1)
- MARCHF6 (membrane associated ring-CH-type finger 6)
- MEIS1 (Meis homeobox 1)
- MYCN (MYCN proto-oncogene, bHLH transcription factor)
- PARP2 (poly(ADP-ribose) polymerase 2)
- PECAM1 (platelet and endothelial cell adhesion molecule 1)
- PTGER3 (prostaglandin E receptor 3)
- RAB31 (RAB31, member RAS oncogene family)
- RASGRP3 (RAS guanyl releasing protein 3)
- RHOBTB1 (Rho related BTB domain containing 1)
- RYK (receptor like tyrosine kinase)
- SERPINB6 (serpin family B member 6)
- SLC12A2 (solute carrier family 12 member 2)
- SMC4 (structural maintenance of chromosomes 4)
- USP24 (ubiquitin specific peptidase 24)
- WT1 (WT1 transcription factor)
- ZNF43 (zinc finger protein 43)

Study: PMID:16597596
Link: http://genesigdb.org/genesigdb/signaturedetail.jsp?signatureId=16597596-TableS1-1
